complement component 5 deficiency
Homo sapiens, Rat Genome Database disease ontology annotations

A complement deficiency that is characterized by susceptibility to recurrent bacterial infections especially to infections of enveloped organisms, and has material basis in mutation in the complement component 5 (C5) gene on chromosome 9q33.2 that encodes the fifth component of complenent, a part of the innate immune system.

Identifier: DOID:8158
Synonyms: C5D; C5 deficiency; dysfunction of the fifth component of complement (C5); Leiner disease
Parent terms: is a complement deficiency
Evidence codes: EXP inferred from experiment; IAGP association of genotype and phenotype

Genes annotated directly (1):
- C5 (complement C5): EXP from CTD; IAGP from ClinVar; IAGP from OMIM; 6 more
